Set: GOBP_PROTEIN_O_LINKED_GLYCOSYLATION_VIA_MANNOSE
Species: Homo sapiens
Database: MSigDB 2026.2.Hs, GO biological process
Description: protein O-linked glycosylation via mannose
Exact source: GO:0035269

Members (17):
- CRPPA (CDP-L-ribitol pyrophosphorylase A)
- TMTC3 (transmembrane O-mannosyltransferase targeting cadherins 3)
- FKRP (fukutin related protein)
- LARGE2 (LARGE xylosyl- and glucuronyltransferase 2)
- B4GAT1 (beta-1,4-glucuronyltransferase 1)
- LARGE1 (LARGE xylosyl- and glucuronyltransferase 1)
- DPM3 (dolichyl-phosphate mannosyltransferase subunit 3, regulatory)
- RXYLT1 (ribitol xylosyltransferase 1)
- TMTC1 (transmembrane O-mannosyltransferase targeting cadherins 1)
- POMGNT2 (protein O-linked mannose N-acetylglucosaminyltransferase 2 (beta 1,4-))
- POMT1 (protein O-mannosyltransferase 1)
- TMTC4 (transmembrane O-mannosyltransferase targeting cadherins 4)
- POMT2 (protein O-mannosyltransferase 2)
- TMTC2 (transmembrane O-mannosyltransferase targeting cadherins 2)
- FKTN (fukutin)
- DPM1 (dolichyl-phosphate mannosyltransferase subunit 1, catalytic)
- TMEM260 (transmembrane protein 260)
